Organism: Mus musculus
Source: TFLink, small- and large-scale evidence (part 1 of 3)

Targets (9708):
Zbtb2, Ikbkb, L1cam, Gps1, Snx29, Pop5, Smarcc1, Ints9, Trmt10c, Serpini1, Sgpp1, Pafah1b1, Ado, Cystm1, Mnat1, Cep85l, Mtmr1, Dnajb5, Ctdsp2, Cisd1, Rbl2, Gpcpd1, Ntan1, 1810024B03Rik, Ddx54,
Tada2a, Fam81a, H2az2, Vps25, Zfp664, Cables2, Tbr1, Ddb1, Rps19bp1, Psmd3, Ubqln2, Man2a2, Slc35d1, Phf5a, Neb, Cops7a, Unc119, Brd1, Eif3e, Slc5a11, Mbd2, Clcn7, Ripk1, Nans, Etfbkmt,
Nfkb1, Map2, Rnf115, Tmsb4x, Dhx37, Wars2, Ciapin1, Pfkp, Dnajc30, Ubap2, Zfp420, Cnr2, Rfc5, Otud3, Fam168b, Nop16, Timm9, Vwa3b, Tmem170, Zfp318, Cd69, Mto1, Hps6, Bms1, Stx12,
Tulp4, Usp48, Tmed7, Hnrnpa1, Scn8a, Gramd1b, Eloa, Peds1, Dcun1d5, Cd28, Dpp8, Uqcc6, Lilrb4b, Tanc2, Hsd17b11, Rnf38, Rusc1, Copg2, Cdc50a, Cyp51, Rbm6, Mia2, Gfod1, Ttc33, Ranbp9,
Ift46, Ing2, Idh3a, Tafa3, Tbc1d5, Ddit3, Anks3, Phlpp2, Sugt1, Ccm2, Fut7, Foxn3, Rangap1, Fau, Tpra1, Mtln, Sh3gl1, Ipo5, Dmwd, Ckap2, St6gal1, Tsc1, Sem1, Rad51d, Rnf144a,
Tnfrsf23, Invs, Lpar6, Commd6, Tox, Usp42, Ninj1, Rmnd5a, Ambra1, Trav7-5, Pitx3, Adam10, Epb41, Med25, Csnk2a1, Klf3, Clns1a, Matr3, Glipr1, Selenoh, Sco2, Mkrn3, Rin3, Zdhhc2, Il17rb,
Mllt6, Agfg1, Rps16, Ikbkg, Upf1, G2e3, Slfn8, Nudt3, Plpp5, Mapk11, Brox, Rfc1, Arl5c, Borcs6, Cd1d2, Nup88, Slc25a17, Zfhx2, Tmem39a, Traf4, Gm5447, Rab2b, Ube2e2, Trav14-1, Ddx56,
Ctc1, Cln6, Add1, Insl6, Trav1, H2bc18, Fam53b, Rnf187, Fam187b, Ifi27l2b, Gng4, Sec14l1, Tox4, Vac14, Umad1, Map3k1, Gpt2, Aptx, Ddx49, Polr1c, Ints6l, Nbr1, Ramp1, Abhd10, Snap29,
Lman1, Epn1, Lemd2, Me2, Eif4ebp1, Gspt1, Ap1s3, 4931422A03Rik, Cltc, Akr1c12, Exoc1, Plekhm3, Map2k6, Klhl7, Nfe2l2, Lsp1, Aktip, Gm10715, Utp15, Slc15a4, Fyb1, Taf5, Pcdhgc3, Slc25a53, Sec22a,
Nbeal2, Dars1, Bora, Coro1b, Coq8a, Cbln3, Xpnpep3, Gpd2, Smyd1, Pdcd1, Pacsin1, Tmem163, Capn10, Dhrs4, Lrrc8d, Copb1, Tnfrsf22, Klf8, Ubash3a, Cenpp, Cmtr1, Secisbp2, Rab3d, Zfp959, Sugp1,
Fgf13, Selenop, Ints8, Yrdc, Eya1, Tepsin, Fahd1, Agbl3, Tpcn2, Slc2a6, Pnisr, Rad18, Hltf, Atr, Slc30a9, Zdhhc16, Xbp1, Traj3, Cc2d1a, Etfa, Tjap1, Uba52, Zfp160, Heatr3, Parp2,
Palm, Gstcd, Ppp4r2, Cdkl3, Wtap, Dda1, Smc6, Eaf1, Ilkap, Hint3, Zcchc8, Tmem242, S100a3, Tstd2, Bmpr2, Stk24, Rpl37, Tesk1, Rbm25, Foxred2, Serinc3, Rlf, Tor3a, Prmt3, Gatd1,
Pkd2l2, Fads1, Atp2b1, Ncdn, Mtfr1l, Nosip, Prrg1, Zfp219, Mettl3, Chid1, Sav1, Dennd1a, Mbnl1, Klf2, Bet1l, Alg1, Asb8, Trmt13, Ube2g1, Vrk1, Abhd16a, Rabgap1, Sdhd, Ahctf1, Vasp,
Osbpl8, Macf1, Rpl9-ps6, Myo9b, Mapkapk5, Runx2, Phlpp1, Ppp1cc, Mat2b, Saxo6, B4galt3, Heatr6, Trmt2a, Cyb5d1, Rad23a, Ankrd13c, Usp46, Aimp1, St7, Esf1, Erbin, Myo9a, Arv1, L3hypdh, Pla2g12a,
Fbxo38, Rnf34, Prdm2, Stn1, Miip, Snupn, Tmub1, Cetn3, Copz1, Nthl1, Afp, Mettl4, Uck1, Camk1d, Ankmy2, Oasl2, Wdr53, Gnptg, Ttc16, Wdr3, Slc29a2, Llph, Rev3l, Adam9, Epsti1,
Rexo5, Pon2, Mtf2, Arl8a, Cd3d, Akap1, Wasf2, Kmo, Rptor, Mfn1, Mef2c, Ss18, Rad54b, Acot2, Tanc1, Srrm3, Cyth2, Ebag9, Abcb4, Dyrk1a, Bdh2, Ints6, Micos10, Scyl2, Dhx15,
Grn, Lcmt2, Dctn3, Phb2, Bltp3a, Tbpl1, Ociad1, Pop4, Tmem60, Tank, Zfp784, Kctd2, Vdac1, Akip1, Zfat, Kbtbd11, Setd3, Ttll5, Tmem126b, Ppargc1b, Polr1has, Smad4, Cand1, Uqcc4, Cnksr3,
Kras, AU041133, Gosr2, Pimreg, Slc26a6, Glmn, Rmp64, Plpbp, Trbv21, Stt3b, Exosc2, Hmmr, Calr, Pnpla8, Srsf9, Vps45, Gpatch4, Eef2k, Arrdc3, Sdk2, Hipk2, Clint1, Batf, Cfap36, Ubxn2a,
Mib2, Bicdl1, Kif3b, Polr2d, Clcn6, Lrfn1, Cep95, Zscan22, Hspa8, Serpina3f, Elk4, Foxj2, Elavl1, Nudt13, Ggps1, Cryzl2, Fndc3a, Tcf25, Lig1, Cilk1, Atp5pd, Eif4h, Syt11, Nrbf2, Thap4,
Lamtor1, Minpp1, Atp5f1e, Slc25a39, Itfg2, Pfdn2, Romo1, Drg2, Dusp13, Ccna2, Mtss1, Hmgb1, Cdkal1, Efr3a, Slc35d3, Mterf2, Rgp1, Trdv1, Zdhhc17, Actr3, Prtg, Rpp21, Lonrf1, Pik3cd, Mrgbp,
Abhd17b, Golt1b, Txndc5, 2310033P09Rik, Erp44, Ap5m1, Tnfrsf9, Reep4, Cinp, Rab10, Ggnbp2, Gcnt1, Atp8b2, Abce1, Gm8206, Sf3a2, Rragd, Celsr2, Sdc3, Prr7, Trp53i11, Ube2b, Mccc1, Aamdc, Fbxo7,
Onecut3, Snapc1, Rnasek, Ino80c, Zfp524, Ppfia1, Pigt, Abhd13, Dynlt3, Ccdc146, Tmed8, Zng1, Cpd, Icmt, Dync1li2, Rai1, Fam199x, Fyttd1, Vps9d1, Os9, Lrrc8a, Mterf4, Stau2, Atp6v1f, Pot1a,
Ino80b, Iffo2, Mrpl11, Cnih1, Efna1, Exosc5, Tmem79, Clcn5, Meak7, S100pbp, Ypel2, Pdia6, Myo19, Mdh2, Cass4, Fam90a1b, Zswim4, Mlec, Kntc1, Kctd6, Amigo3, Vps13b, Iqgap3, Nap1l1, Sin3b,
Them6, Ikzf2, Ddx31, Scoc, Mycbp2, Akt3, Gm26938, Agpat2, Plin3, Fgfr1op2, Gm21992, Fitm2, Taf1d, Ciao2b, Smarce1, Tdg, Wasl, Rpl7a, Lrrc58, Spdye4b, Ubl7, Gins1, Irf2bp1, Ypel3, Eef2kmt,
Slc16a10, Moap1, Incenp, Yaf2, Rab13, Bccip, 1700056E22Rik, Cct4, Lyrm9, Pttg1ip, Rps23, Mindy2, Nbdy, Fpgs, Abhd17c, Ptprs, Osbpl7, Zfp799, Nkapl, Ric8b, Tomm22, Rmnd5b, Lars2, Pusl1, Rnf19b,
Zfp40, Siral2, Il9, Spaca6, Cbx2, Tfg, Cst3, Rab27a, Gm5148, Fuz, Hnrnpul2, Ptk2, Irgm1, Trib2, Mettl28, Prpf4, Clec2d, Polb, Pik3r4, Wdr11, Raver1, Srek1ip1, Por, Raf1, Zbtb8os,
Tmem38b, Pde11a, Arpc1a, Pdss2, Rasl11a, Snx3, Tigit, Txnip, Ctla2b, Stk40, Arl16, Iscu, Retsat, Mtnd1, Mtmr6, Nhlrc3, Mrpl28, Kbtbd2, Atpaf2, Cep135, Mtch2, Ncln, Slc16a5, Ccdc134, Ppp2r2a,
Adprh, Atxn7l1, Ect2, Tlk2, Ccdc174, Ccr4, Hic2, Xndc1, Mrtfa, Panx1, Trrap, Pfdn6, Slu7, Glb1l, Cpsf6, Prdm10, Adsl, Amigo1, Rfxap, Rps6ka3, Fbxo36, Actb, Ptpru, Smtn, Kctd20,
Smcr8, Map2k2, Josd1, Kbtbd8, Lmbrd1, Ube2e3, Ercc6, Siae, Jak1, Cerkl, Csnk1d, Kctd18, Gm9978, Nbas, Dlx4, Mtbp, Lin52, Eif3b, Nf2, Ogt, Ogfod3, Ptprj, Gnl3, Jmjd4, Odf2l,
Afmid, Scpep1, Rnf14, Rpl35, Atp6v0b, Hsd17b14, Pnn, Iqch, Oip5, Coq3, Tes, Pxk, Kansl1l, Nudt16l1, Ctxn1, Rigi, Rbm39, Ergic2, Mrtfb, Ube2f, Ppil1, Lrrfip1, Wdr46, Kpna7, Atxn2l,
Gypc, Gng2, Spryd4, Arhgap9, Zfyve21, Scyl1, Klhl42, Ddost, Cul1, Gpx4, Ankle2, Cog6, Oxld1, Fam32a, H2ac20, Apc, Slc30a5, Smim8, Armcx4, Rrp15, Dph2, Gm28041, Rpap3, Pts, Abca1,
Atg7, Rwdd3, Notch1, Cgrrf1, Zfp850, Bbs5, Nt5c, Slc22a15, Supt3, Plau, Trim59, Myorg, Phf13, Rsph9, Gbp8, Kat6b, Poc1b, Nucleolin, Nek8, Pik3r1, Rab7, Aaas, Tra2a, Rfk, Ppfia3,
Atp5mf, Pja2, Dedd, Slc9d1, Ndufa10, Rgs10, Ncor2, Afg1l, Dnah17, Taf11, Prdx5, Ccndbp1, Virma, Lmbrd2, Chek2, Pole4, Adprm, Daxx, Ptpn7, Chic2, Ddias, Prss16, Pld2, Fancc, Bbs1,
Psma1, Ube2v1, Zdhhc3, Bahcc1, Tollip, Pcid2, Pxylp1, Arid1a, Ifngr1, Hgh1, Pla2g6, Zfp280d, Cdc42se2, Toe1, Stard3nl, Plaat3, Kctd10, Eno2, Pdcd5, Zfp882, Adcy3, Srp68, Pdzd11, Txk, Kmt5c,
Dact3, Setd1b, Gm3739, Stx4a, Osr2, Ctcf, Stk11, Pdhx, Mdfic, Psmb1, Tnks2, Zfp961, Ifi209, Adh5, Tpmt, Ipp, Rmi2, Lysmd1, Ttc32, Mmp11, Elk3, Mepce, Ndufs7, Cdiptos, Adgrl1,
Arrdc2, Prr12, Tmem220, Rab11fip1, Samd11, Zfp69, Ago2, Cdca8, Ramac, Rit1, Rack1, Rbm19, Hprt1, Lekr1, Dclk1, Smg7, Clcf1, Prelid3b, Psmb7, Haus7, Mrpl20, Npepps, Taf6l, Cyhr1, Rps3,
Zbtb45, Lnpk, Otud5, Usp39, C8g, Cct3, Zyx, Cul5, Ddi2, Rexo2, Evi5l, Iars2, Gpr108, Cage1, Ireb2, Gid8, Arhgap12, Glrx, Iqce, Thap2, Atp6v1d, Birc6, Ncf1, Dtwd1, Ankrd37,
Mrpl21, Slc9a6, Mafg, Pmpcb, Tma16, Efr3b, Rbm12, Sec31a, Ppp2cb, Ube2o, Psma6, Trim45, Amdhd1, Ddx24, Tsr1, Mcmbp, Rundc3a, Chm, Cfap410, Sf3b3, Ttc1, Ano6, Cdpf1, Mcrs1, Pde4b,
Zc3h10, Tbcel, Dhx35, Ttc28, Ndufc2, Fastkd1, Tmem64, Mrps5, Rbm33, Prrg2, Clhc1, Ensa, Fbxl5, Recql4, Ext1, Zfp235, Ndufb4, Ncbp1, Nod1, L3mbtl2, Cenpv, Pnpo, Irf9, Rbm8a, Nup133,
Ddx6, Hivep3, Rpl22, Rgl2, Smim30, Tial1, Tmem179b, Prelid3a, Raver2, Ankfy1, Zfp148, Thap1, Akr1b10, Arhgef1, Drc8, Sfxn4, Pop7, Per2, Upf3b, Kifc1, Sdccag8, Leprotl1, Gsdme, Ndufaf8, Casp4,
Fcho1, Commd5, Hps5, Trnt1, Abraxas2, Slc4a8, Chrm5, Pkig, Zfp12, Tefm, Ppp4r4, Camk2n1, St6galnac3, Pigm, Sms, Cmtm6, Ift70b, Rnft1, 6430548M08Rik, Rcc2, Anapc13, Rcan1, Lsm14a, Nuak1, Arhgap21,
Ppid, Spag4, Xab2, Psrc1, Zfp800, Rmnd1, Dnajc2, Farsa, Kcnmb4, B3galt6, Ndufa6, Kcnk6, Pigp, Tzmp1, Tmed3, Tmem156, Mrpl57, Rad54l, Rabif, Med13l, Slx9, Btnl10, H2ac18, Slc5a6, Usp33,
Wdr83, Rnaseh1, Tesc, Sugp2, Gadd45g, Abcb1b, Slc35a4, Coq6, Hadha, Yipf2, Plcl2, Cntln, Ostm1, Rpa1, Arpc2, Zfp113, Mrpl49, Bmf, Paox, Meaf6, Mrpl46, Sypl1, Dnm2, Atp5if1, Gm43302,
Pex5, Pik3r3, Ccin, Mtg2, Faap100, Fmr1, P2ry10, Yars2, Opn3, Terf2, Glt6d2, Cdc42, Ctu1, Cryl1, Ppp1r9b, Inpp4b, Sec24c, Gtf2h1, Mapk1ip1l, Ints7, Zfp457, Dtymk, Cnbd2, Gadd45b, Snip1,
Tab3, Rbck1, Nipal1, Luc7l3, Dnajc27, Lrba, Crb3, Pabpc1, Sfpq, Smg5, Ccdc117, Pus7, Itgb3bp, Iqcg, Edrf1, Exoc3, Esr2, Cox4i1, Xpr1, Poldip2, Map1s, Cptp, Snai3, Lrrc1, Anapc2,
Alg5, Dynlt5, Tmem101, Cdkl4, Bcat2, Apbb1, Pip4k2c, Vav1, Enc1, Adck1, Mrpl2, Cpsf4, Gnaq, Atp11b, Inpp5k, Acss2, Knstrn, Gpc2, Pdha1, Zfp365, C1qtnf6, Polg2, Vps26a, Alad, Pdf,
Btbd1, Spmip7, Btf3, Gba2, Wrnip1, Zfp292, Gorasp1, Rprd1a, Ttc41, Eid2b, Myl6, Ptp4a3, Smu1, Klc3, Pxn, Tasor2, Aplp2, Cry2, Ttc17, Zc3h18, Psmg2, Jmjd7, Mthfd2, Ogdh, Cyb5a,
Pde7b, Ssrp1, Mettl23, Sh3bp5, Slc38a6, Aldh5a1, Zmat3, Traj15, Sntb1, Aldh18a1, Cdk19, Ythdf1, Elapor1, Rnaseh2b, Ftl1, Ggct, Zfp974, Pcgf5, Piezo1, Stra6, Rnf113a1, Hycc2, Hras, Carm1, Cd1d1,
Abcd1, Pes1, Odad3, Cep70, Palb2, Eps15, Hnrnpu, Rdx, Pycr3, Aldh3a2, Sertad1, Cebpz, Kpna6, Pgap3, Mad1l1, Pias1, Bach2, Lpcat3, Pold3, Necap2, Dpp9, Ndufa2, Syncrip, Clcc1, Ddt,
Lcorl, Frmd6, Pex14, Pcdhgc4, Patj, Iqcc, Klhdc9, Slc30a7, Arid2, Arl14ep, Tlcd3a, Ndel1, Rbm12b2, Tcaim, Sdhb, Dnajb2, Surf2, Pmm1, Cdk2, Oaz1, Rps20, Bbc3, Vrk3, Ola1, Ash1l,
Akt1s1, Mettl14, Niban2, Lmf1, Tmem170b, Cat, Taf4, Arl2, Zbtb41, Ier5, Cry1, Btbd19, Ipo11, Txndc16, Meig1, Eral1, Xrcc1, Tut1, Slc10a3, Grk6, Ptma, Gtf3c4, Eps8l1, Dhrs11, Tmem186,
Abtb2, Tsc22d4, Prkab1, Zfp759, Kcna2, Rps8, Vcf2, Tmem184c, Ccdc126, 1700064H15Rik, Ifit1bl1, AB124611, Whrn, Zbtb18, Haus4, Mrpl33, Ift38, Cdc42ep3, Kdm2b, Ecpas, Psmd10, Yipf1, Brd3, Fyn, Ankrd12,
Zswim3, Sqle, Tmem191, Dctn2, Ddx47, Depdc5, Gsk3b, Zfpm1, H2ac25, Cfap210, Fxyd4, Huwe1, H3c2, Syvn1, Rundc3b, B3galt4, St6galnac4, Pip5k1c, Pnpla3, Dynlt1, Specc1, Decr1, Gna12, Tor1b, Pigo,
Sumo1, Ankzf1, Lbr, Strn3, Sun2, Cap2, Wdr19, Cenph, Myd88, Spg7, Npl, Phf7, Gpat4, Gm11175, Mogat1, Cish, Rab11b, Ube2n, Klf10, Hopx, Mpp2, Prelid2, Birc5, Flnb, Exo1,
Wars1, Trgv6, Gm20695, Hmg20b, Rps14, Hsd17b12, Mbtd1, Mrpl36, Trex1, Ercc3, Hmgb2, Taok3, Gm10719, Khdc1a, Pde1b, Atf6b, Eef2, Tmem14c, Med14, Dok1, P2rx3, Ttyh3, Cwc22, Gm21738, Eno1,
Entrep3, Tom1l2, Eloc, Trit1, Axl, Cox16, Kdm4a, Gm10762, Tmem222, Shmt1, Edc3, Snx2, Rpp25l, Pycr1, Ppih, Tspyl2, Rflnb, Cxcr5, Gpr160, Spindoc, Tube1, Hsp90ab1, Zfp583, Tspan6, Fxr1,
Treml2, Ddx51, Pcbp1, Dync2h1, Vmp1, 1110004F10Rik, Wipi1, Ube3b, Chpf2, Tfb1m, Fam124b, Usp18, Uevld, Trmt1, Prr14l, Ccdc14, Pdpk1, Zfp507, Tvp23b, Chd8, Snx12, 4930519P11Rik, Rnf138rt1, Cyb5r1, Fscn3,
Trim41, Dars2, Rlim, Hist1h2ap, Etv5, Tnpo3, Rbks, Bola2, Map3k14, Tnip2, Piwil4, Stil, Slc9b2, Ccr5, Ccdc107, Wdr91, Lrrc61, Slc25a51, Ift74, C1ql4, Tnrc18, Specc1l, Coa6, Mrpl24, Cfl1,
Mgat5, Wdr77, Mrps30, Rnf25, Anapc16, Map3k4, Ctdspl, Sh2d1a, Tax1bp1, Ero1a, Zzef1, Ddx55, Gna13, Spryd3, Dhx9, Fbxw4, Etfrf1, Twnk, Foxp1, Gm3468, Dhrs9, Traf3, Taf3, Acd, Dnajc28,
Acap3, Nek11, Map3k5, Abcd4, Tyw1, Ulk1, Chchd1, BB014433, Gm8369, Rfx1, Rbm34, Tsacc, Dennd2c, Coro2a, Trav14d-3-dv8, Snn, Rhot2, Ccdc162, Klhl10, Tmc6, Ciao1, L3mbtl3, Alkbh2, Myo18a, Snapc5,
Tm2d2, Rgcc, Lamtor5, Ttll9, Stx7, Zkscan14, Prkcd, Babam2, Mrpl18, Rassf3, Nhlrc1, Tubd1, Mgmt, Ghitm, Ano8, Rab43, Ubiad1, Tomm40, 2310022A10Rik, Tmem107, Ccdc38, Timmdc1, Paip2, Hnrnph1, Zfp408,
Ascc2, Cfap20, Mthfd1l, Tmem65, Ankrd26, Mfap1a, Cep83, Sra1, Pfkfb3, Ssbp2, Ppfibp2, Hars1, Usp36, Poll, Mon1a, Efhd2, Zfp619, Pold2, Snrpa1, Pogk, Ginm1, Snrpd3, Degs1, Stk32c, Twf2,
Zc3h6, Efhc1, Fos, Plrg1, Dhcr7, Mettl25b, Tmem123, Maff, Glmp, Ppib, Taok2, Ttc27, Zfp945, Sptbn4, Phxr2, Mroh1, Sde2, Oaz2, Lyrm4, Cog8, Zfp810, Zfp54, Sema4d, Uqcrc1, Ppip5k2,
Slfn3, Fig4, Tk2, Sema6b, Atad2, Ccar1, Tent5c, Ciao3, Polr1d, Atg3, Casp9, Thg1l, Erlin1, Zfyve26, Dnase1l1, Cyb5rl, Ctla2a, Nr2c2ap, Trav14n-3, Aagab, Tcp11, Scly, Smim12, Mmachc, Zfp467,
Denr, Mpp7, Sbf1, Zc3h7a, Fzd5, Hat1, H1f8, Elob, Pml, Dnajc9, Rbm4b, Ccdc88b, Hcn3, Rybp, Gpr155, Rassf8, Ldlrad4, Entr1, Inpp4a, Wdr76, Magt1, Sfxn5, Rnf122, Wdpcp, Polr2e,
Rnmt, Dcun1d4, Cope, Clcn4, Txn1, Slc7a5, Gne, Cox5b, Rgs1, Arrb1, Tysnd1, Rcan3, Parp14, Polr2j, Ptpra, Dpy30, Naglu, Dapk1, Trbv20, Caml, Wdr5b, Pfn1, Akr1c13, Fzd7, Mak16,
Cyp2u1, Mydgf, Ctsl, Mocs3, Ezh2, H2ac22, Eef1akmt3, Mrpl52, Rundc1, Mcm4, Smim29, Skap1, 4930544D05Rik, Tmem41b, Rfx7, Fndc3b, Cnbp, Qtrt2, Nmbr, Fen1, Gm29427, Ngrn, Ifi27l2a, Lax1, Ccdc86,
Chac2, Rusf1, Ankrd42, Cds2, Farsb, Insr, Zfp11, Zfp871, Fgl2, Rida, Bap1, Prim1, Rassf2, Rbmxl1, Ppox, Prdx1, Slain2, Nt5c3, Acot13, Sp3, Tmem131, Il21, Naa15, Ppp4c, Atp5f1a,
Ctso, Zkscan3, Tpk1, Dcun1d3, Gm20503, Rsph3b, Rnf216, Spata17, Stim1, Tgs1, Gan, Hmcn1, Anapc11, Gm527, Rpe, Ypel1, Ikzf5, Adk, Rpf1, Nars1, Atic, Gnpnat1, Tsc22d3, Mrps31, Zfand4,
Rtn3, Actr6, Gtpbp1, Zkscan17, Tmx1, Nme6, Arfip1, Pja1, Arhgap35, Satb1, Creb3, Shc4, Rpl7l1, Plek2, Dnase2a, Ciz1, Camkmt, Tex15, Tomm20, Ptpn18, Rnf149, Zbtb11, Cd27, Got2, Hsd17b8,
Pfkfb4, Uba7, Scrn2, Vps4b, Btbd7, Tmem144, Ccdc150, Egr3, Etv3, Gsto2, Pdcd4, Hlcs, Hmbox1, Bckdha, Ppm1f, Snx11, Zfp958, Khsrp, Tmc3, Lrwd1, Ssr2, Kcnk10, Timm50, Tal1, Sfmbt1,
Nf1, Fnbp1, Lyrm1, Il31, Trim11, Prpf39, Rnh1, Dtx2, Limd1, Aspm, Dr1, Ivns1abp, Angel2, Pum3, Arl6, Dus1l, Plekha1, Fbxo47, Tigd5, Pou2af1, Bhlhb9, Kmt2d, Zfp41, Cdkn1a, Atp9b,
Adprs, Med26, Ints3, Chd1l, Wdr36, Cnrip1, Coil, Arpp19, Rcbtb2, Fam120a, Uckl1, Fgd6, Gm9949, Mff, Cspp1, Adss1, Ddah2, Ubap2l, Zfp949, Cimip5, Leo1, Pced1b, Txndc15, Brk1, Rgs14,
Lratd2, Dhx8, Rnf4, Tbc1d30, Cct6b, Lrrc40, Cd52, Calcoco1, Mtx1, Neu3, Caprin1, Magi2, Cryz, Asrgl1, Sgo1, Pars2, Slc29a3, Pgls, Aprt, Socs3, Sae1, Oxsm, Nr2c1, Ube2c, Gpr183,
Hipk4, Smim11, Ing3, Rnf39, Gclm, Rbm15, Bdh1, Gnl1, Rragb, Mapk14, Tctn1, Stag2, Epdr1, Ccl27a, Tmem267, Thap3, Tubb5, B4galt1, Helb, H2bc7, Arrb2, Rad17, Crk, Plch2, Slc39a8,
Pcyt2, Csrp1, Il18rap, 9530068E07Rik, Gad1, Cit, Tdrkh, Nampt, N4bp2l2, Zbtb24, Nxt1, Tmem53, Tars2, Ubl5, Klhl2, Map3k7, Nr2c2, Fam114a1, Nfkb2, Rrn3, Abcb8, Dcaf5, Shisa5, Arhgef19, Tstd3,
Garin5a, Gfpt1, Lilrb4a, Nedd4l, Syap1, Ss18l2, Xrcc5, Anapc15, Mlf1, Fus, Kif3a, Ddhd2, Hikeshi, Slc25a23, Ddx20, Zdhhc18, Pou2f2, Rab5b, Prkab2, Unc13a, Tmem50b, Zc3h13, Ect2l, Erlin2, Mad2l1bp,
Marchf5, Gtf2h4, Nr2f6, Rplp2, Atg4b, Itprip, Ddhd1, Zfp251, Katnal1, Cul3, Zbtb10, Ppm1g, Tmem198, Nabp2, Tuba4a, Ccdc22, Slc39a6, Qtgal, Dnai7, Dnpep, Lmtk2, Rps13, Sos1, Ppp1r21, Lrsam1,
Dlst, Ccno, Immp1l, Zfp260, Rftn1, Cdc123, Slc38a9, Pcx, Nktr, Stkld1, Ccdc137, Dph3, Ppp6c, Noazfp, Lfng, Rab3ip, Nsmce1, Armcx5, Rfx5, Tgfb1, Fbxl8, Kiz, Eva1c, Snx1, Slc16a3,
Cfap251, Xrn1, Phlda1, Rrs1, B4gat1, Fundc2, Gadd45a, Slc7a1, Hspbap1, Fbxo22, Tfpt, Rspry1, Fam229b, Cnst, Pdpr, Usf1, Ythdf2, Klhl36, Bloc1s3, Alcam, Phf10, Mastl, Zfyve1, Mex3b, Srebf1,
Itgal, Ccdc13, Ssu72, Zfp839, Pradc1, Cand2, Gata1, Ccdc77, Map4k2, Ints10, Irf8, Zmynd8, Nudt16, Gins4, Polr3g, Col15a1, Dapp1, Card6, Slc9a7, Pgbd1, Ccr8, Eri2, Ttc38, Rc3h1, Gm44503,
Ccdc18, Tsr2, Hmgb3, Nsun2, Slc2a8, Ube3c, Atf1, Ankrd60, Bclaf3, Maged2, Pak4, Bud23, Vps26b, Clk1, Rnf208, Ndc1, Pafah1b2, Ddx1, 4930523C07Rik, Chmp7, Sod2, Lamtor2, Tnfaip8l1, Map3k15, Dync2i1,
Cnnm2, Zfp1003, Rad21, Zxdc, C2cd3, Klhl28, Asb15, Rab40c, Hmgxb3, Cep350, Ddit4, Ctsc, Mtpap, Scn2a, Comtd1, Usp49, Apobr, Pih1d2, Stpg2, Birc3, Prkacb, Hook2, Pik3r5, Aida, Fbxl18,
Lin9, Ddx21, Casp6, Lmbr1l, Cdnf, Naa40, Ermp1, Cep290, Eif2ak3, Wdr26, Hbegf, Hexim1, Trip13, Fem1a, Ppie, Pdlim1, Cox7a2, Cmah, Rpain, Atp10d, Mcm2, Trnau1ap, Trpm7, Rnf185, Cysltr2,
Slc35g1, Phldb1, Smg6, Rexo1, Rbm3, Caskin2, Morc3, Mier2, Neurl2, Abhd5, Mpv17l2, Ppp4r3b, Dek, Taf13, Cdon, Soat1, Pierce2, Pecam1, Pcsk7, Prkdc, Il4i1, Selenot, Atg16l1, Hoga1, Med12,
Cnp, Phf20l1, Gemin5, Slc72a1, Bsg, Usf3, Skap2, Frmd4b, Gpr107, Plekhb1, Ppp2r2d, Cdk16, Mcat, Thoc1, Dusp23, Slc38a10, Pogz, Pced1a, Babam1, Wdr31, Ebf4, Ccdc181, Osgep, Abcc5, Simc1,
Trappc4, Zfp523, Hsdl2, H2ac13, Bet1, Bcl7a, Rab21, Odc1, Fam220a, Zfp280c, Ccsap, Pigg, Eri1, Ulbp1, Usp38, Gmds, Cwc15, Wdr44, Vps16, Zfp74, Trpc1, Kdm5c, Lsr, Kifc3, Bloc1s6,
Tbc1d14, Ippk, Tcf7, Naxe, Hells, Rgs12, Itm2b, Senp5, Lsm4, Selenok, Aimp2, Zfp213, Prop1, Wwp2, Adipor1, Ccdc167, Sat1, Polr1a, Rpl41, Casc3, Rnf168, Itpk1, Dennd3, Csnk2a2, Frs2,
Rasal2, Rpl23, Prf1, Atp5mc1, Armc6, Zfp598, Acadsb, Trp53inp2, Drc10, Usp22, Irf2, Gbp5, Gm49486, Syngr4, Slc35f5, Ap5b1, Ovca2, Utp18, Fkbp1a, Cenatac, Tapbpl, Hmgn5, Slc39a10, Tti2, Kctd9,
Abtb3, Zbtb48, Svbp, Mob1a, Atmin, Cmc1, Nme1, Gpr176, Il3ra, Zbtb26, Parp4, Ccny, Polr3e, Gins2, Brd2, Lactb2, Spty2d1, Resf1, Bckdhb, Adarb1, Snx8, Actn3, Entpd1, Zgpat, Zzz3,
Chst2, Dyrk3, Nudt2, Ncoa4, Taf15, Sh2d3c, Scamp3, Klf5, Slbp, Arpc4, Cyb5r3, Smpd4, Efcab6, Mblac2, Apoo, Nras, Serinc1, Zfp672, Ccdc9, Slc25a25, Rnase4, Rint1, Mvb12a, Tmem126a, Zfp398,
Snrnp40, Zfp46, Vapb, Ppp1r3f, Ncbp2as2, Taf4b, Adora2a, Plekha4, Traf3ip3, Wdr41, Areg, Nup50, Ms4a4a, Tspan4, Vgll4, Aars1, Pkn2, Gm10964, Tomm5, Ppard, Asb7, Dhdds, Pbld1, Mageh1, Crybg1,
Uqcrc2, Elp6, Senp1, Tmem63a, Chchd2l2, Naa10, Chst11, Mkrn2, Pcmt1, Itpkb, Zfp825, Rps11, Mcm3, Hykk, Zcrb1, Uqcrfs1, Htatsf1, Tcp11l2, Plbd2, Upf3a, Tulp3, Kcnq3, Tns1, Bscl2, Spef1l,
Pramel12, Thumpd3, Gdpd5, Rabep1, Klrk1, Ccdc15, Oxnad1, Gak, Gm20431, Xrcc4, Nsd2, Eif5a2, Dhx38, Snapc2, Dut, Zbed4, Tnfaip8l2, Tasp1, Rhoq, Fam161b, Oxsr1, Nop56, Sf1, Zfp563, Stxbp4,
Cep76, Nxph3, Kdm1b, Nsmce2, Cux1, Hk2, Mthfd1, Osbp, Cox10, Aurkaip1, Zfp280b, Caskin1, Snrpd2, Hk1, Zfp472, Vps37a, Commd8, G6pc3, Aqr, Ccdc43, Trir, Mea1, Nsmce3, Rwdd1, Synj2bp,
Faah, Mrpl12, Cyrib, Ncstn, Pex3, Prcp, Mterf1b, Med24, Herc3, Cdadc1, Ddx46, Sass6, Wipf2, Foxo1, Shcbp1, Atp7a, Tmem129, Utp14b, Nxf1, Helz, Tsen34, Tlk1, Hvcn1, Mpzl3, Ccne1,
Gfod2, Ndufb11, Micos13, Zfp874a, Psat1, Ccl25, Trbv19, Uba2, Elmo2, Ptpn21, Reps1, Jun, Fcf1, Ripor2, Rhoh, Plcg1, Slc68a1, Mapk7, Kif14, Ywhaq, Bend5, Pim2, Hectd3, Sympk, Top2a,
Snta1, Bag5, Hemk1, Cox7a1, Gstp3, Vps11, Cdc26, Mroh8, Pnkd, Zfp1, Mrpl9, Diaph3, Kcnh4, Chst12, Zbtb33, D2hgdh, Tbc1d22b, Zfp516, Ifi35, Gbe1, Rsad2, Gys1, Ifit1, Wdfy2, Insrr,
Szt2, Polr3k, Prdx2, Slc33a2, Mtpn, Egr2, Pdia4, Habp4, Ctdsp1, Msto1, Rpl30, Bloc1s4, Tmem11, Kcnq5, Arf3, Zfas1, Carhsp1, Zfp703, Nfya, Tox2, Mob1b, Plxdc2, Usp21, Ndufa9, S1pr2,
Rbm18, Tmem63b, Psph, Ccnt1, Dap, Ksr1, Wbp4, Cpped1, Wdr81, Morn5, Mgme1, Ascc1, Tnfrsf25, Capza2, Tbc1d10c, Gtf2f1, Supt16, Ndufs6, Eef1akmt1, Polh, Apol7e, Tpr, Ccnq, Zfr, Traip,
Zfp82, Acy1, Mxd3, Il2rb, Nrf1, Fem1b, D3Ertd751e, Coa7, Rap1a, Arfgef2, Cdk2ap1, Myo7a, Mrm3, Klf13, Tnfrsf26, Ggact, Acad12, Mob4, Dido1, Sec22c, Psma3, H2ac7, Lrch3, 2310061I04Rik, Cib1,
Slc25a12, Eif2b2, Mtx3, Ticam1, Cdk5, Ppp1r16b, Mttp, Lyar, Asphd1, Mkrn2os, Laptm5, Lztfl1, Fam162a, Cdc5l, Kcna3, Izumo1r, Eid1, Taf8, Gpn3, Banp, AW146154, Osm, Recql, Scfd2, Ly9,
Cdc16, Grb2, Cdr2, Ube4a, Anxa6, Wdr37, Smarcd1, Yif1b, Stx6, Lbh, Rnf5, Vma21, Ccnjl, Trmt6, Pdgfra, Btd, Yju2, Gripap1, Irf1, Ccdc85c, Tmem183a, Smarcd2, Vars1, Myl12a, Galr3,
Stap1, Mxd1, Nkapd1, Mbd4, Rpn2, Tusc3, Faim, Foxa3, H2bc14, Cdk20, Itga3, Nt5c3b, Dnm1l, Atp5mc3, Rprd2, Ecd, Rif1, Bmp7, Tbc1d9b, Cnot2, Gm42878, Senp3, Ndnf, Spred2, Cecr2,
Rdh11, Catspere2, Pus7l, Guf1, Anxa11, Rfc2, Pank2, Ndufs5, Bbx, D5Ertd579e, Slc38a1, Lyset, Smyd3, Dck, Zfp763, Gpnmb, Otud6b, Cd96, Gcn1, Tbc1d10a, Nuf2, Pacrg, Slk, Mocs2, Pwwp2a,
Psmf1, Mdm4, Il27ra, Vps52, Ubr2, Slc66a3, Rpl38, Tent4b, Fuca1, Ugp2, Gk5, Dcakd, Rbm4, Rrad, Nfrkb, Pcbp3, Gpr137c, Hnrnpd, Lrrfip2, Ess2, Zbtb1, Fadd, Extl2, Flt3l, Rab8b,
Tmem223, Pias2, Tgfbr1, Psme3, Znfx1, Abhd12, Csde1, Hyls1, Cep128, Traf2, Psma2, Ilf3, Sec11c, Astl, Helz2, Lyrm7, Smyd2, Nsun6, Ncapg2, Rps26, Axdnd1, Lcp1, Fbxo16, Tmem158, Hmgxb4,
Nsg2, Dnajb14, Ano10, Slc36a4, Pnrc2, Castor1, Pi4kb, Gch1, Kdelr2, Calm1, Gtf2h5, Tmem216, Chmp6, Rab23, Ift20, Sucla2, Macrod2, Prcc, Sfxn1, Hint1, Golga3, Uvssa, Ptrh2, Relt, Qars1,
Eif1a, Mims1, Ppm1m, Xpc, Exosc8, Marveld3, Prdm9, Urgcp, Med22, Slc27a4, Cers6, Adipor2, Ppp5c, Cpsf7, Fam222a, Whr1, Rtel1, Eif2a, Nup214, Ap3m2, Mbtps1, Lat, Irf7, Kantr, Gm10699,
Lrp6, Tap2, Txnl4b, Clip1, Rsbn1, Kifc2, Tle1, Nmt1, Arhgap26, Nrbp1, Prepl, Akap10, Xntrpc, Disp1, Dpf1, Coa5, Art2b, Ptp4a1, Sf3b4, Taok1, H4c1, Grsf1, Dusp2, Flii, Nudt17,
Wwox, Dux, Ahcy, Cisd2, Alms1, Stxbp1, Gpat3, Cpsf2, Psmb2, Uchl3, Jpt1, Tssc4, Pofut1, Krit1, Fbxo42, Fhod1, Zfp592, Trabd, Akap8l, Nceh1, Nup58, Itga6, Ablim3, Zik1, Gm20422,
Ep300, Odad1, Gemin7, Slc14a1, Hoxa4, Cnot11, Dhx36, Dstyk, Nbn, Slc35e1, Tspoap1, Slc39a2, Hsf2, Afg3l2, Cert1, Krr1, Nubpl, Sec61a1, Stx16, Acad11, Cenpk, Snx4, Actr2, Mogs, Polr3c,
Kmt2b, Enoph1, Rhd, Med17, Rab2a, Dgat2, Btg3, Dipk1b, Marchf2, Cstf3, Mettl25, Ern1, Nxpe3, Pex16, Lzic, Fam222b, Zcchc9, Vipas39, Cblb, Penk, Bcl2l1, Zfp706, Tm9sf1, Itpr2, Ece1,
Bcl2l11, Anapc4, Rnf123, Higd2a, Aqp9, Prdx3, Septin1, Fut8, Nsl1, Mmaa, Zfp963, Tmem184b, Foxk1, Psme1, Bbof1, Pum2, Rab6a, Rnf215, Rexo4, Rpl28, Tnpo2, Carinh, Hmox1, Itgae, Dtwd2,
Elmo1, Sigmar1, Vdac2, Mylip, Vezf1, Inka2, Hars2, Vamp5, Sdhc, Tbrg4, Stk39, Ly75, Nrm, Bltp3b, Kmt2a, Dtnb, Trub1, Golim4, Plekho2, Eif6, Fam227b, Mterf1a, Erfe, Nagk, Smim7,
Acot7, Msh3, Aldh4a1, Rnf141, Mfap1b, Sack1d, Abr, Entpd6, Cdc42se1, Utp14a, B3galt5, Brca2, Glce, Exoc5, Snap23, 4933424G06Rik, Cpt2, Xkr8, Surf1, Ube2d3, Naa60, Micu1, Rpl10a, Gm10941, Abhd14b,
Reep2, Lta, Wsb1, Ube2z, Ormdl2, Zfp553, Tmem154, Lrp11, Rps6kb2, Zfp169, Fbxo44, Elovl6, Ptrh1, Mcfd2, Atp5mk, Kdm4b, Trbv23, Tmem168, Asb1, Rps27, Gm28778, Slc35c1, Gga3, Wbp11, Zfp90,
Dclre1b, Snrpg, Pcgf2, Lca5l, Inafm2, Bud13, Gaa, Stimate, Orc3, Pdzd7, Mmp17, Lnx2, Zhx2, Usp27x, Gimap6, Hs2st1, Mrps34, Mat2a, Itih5, Trbj1-1, Rpl18, Mblac1, Usp32, Prkar1a, Srp72,
Cactin, AU040320, Pros1, Rnf144b, Zc2hc1a, 3110001I22Rik, Hmgcr, Ifnlr1, Mtcp1, Pbld2, Kctd12b, Zfyve16, Acox1, Hemgn, Ift52, Nrde2, Bcl2l13, Impa2, Set, Klhl12, Pcgf3, Slfn2, Snw1, Adam17, Cd46,
Klhl24, Snrnp48, Dxo, Hacd3, Rufy2, Dab2, Cnpy4, Stip1, Entpd7, Foxk2, Rnf19a, Tm7sf2, Apex2, Fez2, Avl9, Srp9, Acbd6, Rictor, Sumf2, Nckipsd, Cenpo, Pikfyve, Ptprc, Phb1, Nrdc,
Mfn2, Liat1, Coq2, Tcf3, Irf3, Tmem214, Ddx59, Focad, Dyrk1b, Ubxn4, Kif23, Cep120, Canx, Rtkn2, Gm17490, Itgb2, Pag1, Hspb9, Hexd, Aven, Mgat4a, Npc1, Ankrd13d, Fam53c, Supt20,
Mtch1, Tmco1, Tram1, Zfyve27, Mpnd, Tsc22d2, Als2cl, Vmac, Etv4, Prpf19, Slc71a2, H2az1, Ferry3, Nck1, Med27, Atp1b3, Nufip2, Vps54, Catsper2, Ankrd40, Miga1, Psma5, Smad5, Scamp4, Atl2,
Creg2, Stat6, Eya2, Med11, Srsf7, Galk2, Taf7, Gng7, Nr1h3, Rps9, Tmem203, Sesn1, Fancf, Elf1, Ca7, Scfd1, Ddx3y, Gsn, Zfp266, Pxmp2, Derl2, Zbtb22, Ca14, Baz1b, Uqcrh,
Mapda, Exoc8, Cpsf3, C1qbp, Ppwd1, Prpf3, Trappc13, Traj41, Zfp943, Sarm1, Zfp956, Lin7c, Ifi213, Trim13, Cox14, Nars2, Calm3, Kcnb1, Mrpl13, Arih1, Vps33b, Gatad2b, Slc39a9, Mrpl10, Ipcef1,
Kctd3, Mtf1, Setx, Tmem62, Pcm1, Yju2b, Mrps18b, Zfp623, Pepd, Mcee, Ctla4, Rufy3, Ppp1r12c, Zfp830, Milr1, Parg, Itsn2, Scai, Ikzf4, Dip2b, Zfp444, Zcchc4, Cgas, Nmd3, Ssmem1,
Rpl18a, Prmt5, Tagap, Gm10644, Asb6, Gatb, Dag1, Zhx3, Erlec1, Tmem116, Fbxl3, Irf4, Or10aa1, Prmt7, Ap4b1, Septin9, Map4k5, Prelid1, Cbarp, Hsd11b1, Cfap100, Kat5, Stmn1, Slc12a7, Pim3,
Siah2, Ppp1r12a, Tsr3, Pcnp, Trim65, Bclaf1, Mvd, Zfp455, Hectd4, Rpusd3, Uqcrq, Rpl22l1, Gpn1, Arcn1, Purg, Manbal, Ndufa11, Efcab7, Scyl3, Brf2, Slc33a1, Ripk3, Myef2, Ubxn6, Rfc4,
Cse1l, Gosr1, Gimap7, Kcnab3, Atf6, Tlr7, Usp8, Mthfr, Dvl1, Gorab, Alkbh4, Vbp1, Mbip, Mcoln3, Epc2, Desi2, Extl3, Pi4k2a, Gabarap, Kcnh2, Tnrc6c, Pear1, Fancd2, Rab8a, Tmem258,
H2-T23, Zwilch, Dus3l, Metap2, Tgtp2, Ppp1r7, Evi2a, Slc9a8, Mettl16, Ctse, Gbp6, Dio2, Lsm3, Mettl9, Lta4h, Limd2, Tex14, Ntng2, Pax6, Chchd5, Poc5, H2ac8, Idnk, Ccdc40, Trim27,
Coq8b, Ppdpf, Ipo4, Zfp526, Shmt2, Crls1, Arhgap17, Metap1, Armcx6, Saal1, Tarbp1, Fam110a, Tubgcp3, Ankrd46, Zfp438, Mtrf1l, Wdr70, Kdsr, Gga1, Map7d1, Laptm4b, Eif2s3y, Ccnb2, Septin8, Ehd4

Transcription factor: Foxp3 (forkhead box P3)
